PMC3316541-pone.0032470.s005.docx-1-B List Of Up-Regulated Genes 53 In Testicular Polysomes Of GRTH KO Compared To Wild Type Mice 1
Homo sapiens, Enrichr library Rummagene signatures

Study: PMC3316541
Set type: gene sets mined from supplementary tables of open-access papers
Resource: https://rummagene.com/

Labelled up (51):
- ADGRL1 (adhesion G protein-coupled receptor L1)
- S100A11 (S100 calcium binding protein A11)
- HYOU1 (hypoxia up-regulated 1)
- FADS1 (fatty acid desaturase 1)
- FOXP4 (forkhead box P4)
- CREB3L1 (cAMP responsive element binding protein 3 like 1)
- SDC4 (syndecan 4)
- ROBO4 (roundabout guidance receptor 4)
- IGFBP3 (insulin like growth factor binding protein 3)
- RAMP1 (receptor activity modifying protein 1)
- SCAF1 (SR-related CTD associated factor 1)
- S100A10 (S100 calcium binding protein A10)
- FXYD1 (FXYD domain containing ion transport regulator 1)
- TNFRSF12A (TNF receptor superfamily member 12A)
- FABP5P3 (fatty acid binding protein 5 pseudogene 3)
- LBH (LBH regulator of Wnt signaling pathway)
- RBP1 (retinol binding protein 1)
- IL17RA (interleukin 17 receptor A)
- LSR (lipolysis stimulated lipoprotein receptor)
- AGT (angiotensinogen)
- FABP5 (fatty acid binding protein 5)
- TMEM109 (transmembrane protein 109)
- POLR2A (RNA polymerase II subunit A)
- MPZL2 (myelin protein zero like 2)
- LRRC61 (leucine rich repeat containing 61)
- DHCR7 (7-dehydrocholesterol reductase)
- GLRX (glutaredoxin)
- AQP2 (aquaporin 2)
- DDR1 (discoidin domain receptor tyrosine kinase 1)
- TIMP1 (TIMP metallopeptidase inhibitor 1)
- SPOCK2 (SPARC (osteonectin), cwcv and kazal like domains proteoglycan 2)
- SLN (sarcolipin)
- RUSC2 (RUN and SH3 domain containing 2)
- ARF3 (ARF GTPase 3)
- HTRA1 (HtrA serine peptidase 1)
- MBNL2 (muscleblind like splicing regulator 2)
- ASPRV1 (aspartic peptidase retroviral like 1)
- OSR2 (odd-skipped related transciption factor 2)
- PLD3 (phospholipase D family member 3)
- TKT (transketolase)
- CCND2 (cyclin D2)
- APLP1 (amyloid beta precursor like protein 1)
- SLC7A8 (solute carrier family 7 member 8)
- AQP5 (aquaporin 5)
- ANGPTL2 (angiopoietin like 2)
- SULT1E1 (sulfotransferase family 1E member 1)
- GADD45B (growth arrest and DNA damage inducible beta)
- ATP1B2 (ATPase Na+/K+ transporting subunit beta 2)
- LIPG (lipase G, endothelial type)
- LY6E (lymphocyte antigen 6 family member E)
- GSK3A (glycogen synthase kinase 3 alpha)
